regulation of carbohydrate utilization
Escherichia coli K-12, Gene Ontology annotations

Any process that modulates the frequency, rate or extent of carbohydrate utilization.

Identifier: GO:0043610
Parent terms: is a regulation of response to nutrient levels
Regulates: regulates carbohydrate utilization
Aspect: biological process
Evidence codes: EXP inferred from experiment; IMP mutant phenotype

Genes annotated directly (2):
- crr (Enzyme IIA(Glc)): acts upstream of or within, EXP PMID:789369
- spfP (dual-function small protein SpfP): acts upstream of or within, IMP PMID:35239441
